Organism: Mus musculus (genes given as human orthologs)
Source: Harmonizome dataset MPO Gene-Phenotype Associations
Set type: phenotype
Association: gene-phenotype associations from phenotyping studies of knockout mice
Measurement: association by various assays depending on phenotype

Genes (20):
- SLC35C1 (solute carrier family 35 member C1)
- SLC39A2 (solute carrier family 39 member 2)
- LPIN1 (lipin 1)
- TIMP3 (TIMP metallopeptidase inhibitor 3)
- MECP2 (methyl-CpG binding protein 2)
- SMAD3 (SMAD family member 3)
- E2F5 (E2F transcription factor 5)
- LYZ (lysozyme)
- FAS (Fas cell surface death receptor)
- PKP3 (plakophilin 3)
- RELB (RELB proto-oncogene, NF-kB subunit)
- ATF4 (activating transcription factor 4)
- PRF1 (perforin 1)
- ENG (endoglin)
- OAT (ornithine aminotransferase)
- ARID4A (AT-rich interaction domain 4A)
- RAF1 (Raf-1 proto-oncogene, serine/threonine kinase)
- OVOL1 (ovo like transcriptional repressor 1)
- E2F3 (E2F transcription factor 3)
- CISD2 (CDGSH iron sulfur domain 2)

Gene set: ruffled hair
fuzzy, irregular appearance of the hair (Mammalian Phenotype Ontology, MP_0000420)
Link: http://www.informatics.jax.org/searches/Phat.cgi?id=MP:0000420
